Organism: Homo sapiens
Source: Enrichr library Rare Diseases AutoRIF ARCHS4 Predictions
Set type: genes associated with a disease
Resource: https://amp.pharm.mssm.edu/geneshot/

Genes (200):
ABAT ABCA2 ACAP3 ADAM11 ADGRB2 ADGRL1 ADORA1 AGAP3 AGT AK5 ALDH4A1 ANKRD24 APLP1 ARHGEF25 ARHGEF4 ASPNAT ATN1 ATP1A2 ATP1A3 ATP2B2 ATP2B3 ATP6V0A1 B3GAT1 BCL2L2 BRSK1
BSN C4A CA11 CABP1 CADM3 CALM3 CAMK2A CAMK2B CAMKK2 CARNS1 CASKIN1 CDC42BPB CDK18 CEND1 CHN1 CHRD CHRM1 CLIP3 CLSTN3 CNTNAP1 COBL CPLX1 CPLX2 DAB2IP DDN
DIRAS1 DIRAS2 DLG4 DLGAP1 DNAJB2 DNAJC6 DNM1 DYNLL2 EPB41L1 ETNPPL FAIM2 FAM131B FAM163B FBXL16 FBXO2 FBXO41 GABBR1 GABRD GDI1 GLUD1 GNAO1 GOT1 GPRC5B GRIN1 HCN2
HPCA HPCAL4 IGSF8 JPH3 KCNA2 KCNC1 KCNC3 KCNH3 KCNJ10 KCNJ4 KCNJ9 KCNQ2 KCNS1 KCNT1 KIF1A KIF1C KIF5A KLC2 KNDC1 LGI3 LMTK3 LYNX1 MAOB MAP1A MAP3K10
MAP4 MAPK8IP1 MAPK8IP2 MAPK8IP3 MAPRE3 MBP MCF2L MINK1 MT-ND2 MT-ND3 MT-ND4 MTATP6P1 MTSS2 MTURN MYRF NAPB NCDN NCS1 NDRG2 NDRG4 NGEF NPTXR NRXN2 OGDHL PACSIN1
PAH PAQR6 PC PDZD4 PHF24 PHYHIP PI4KA PKD1 PKP4 PLEKHB1 PNMA8B PPFIA3 PPFIA4 PPP2R2C PPP3R1 PRKAR1B PRKCZ PSD PTGDS RAB3A RAB6B RAP1GAP RAPGEF4 RASGRF1 RIMS3
RP5-1187M17.10 RPH3A RUNDC3A SCAMP5 SCN1B SCN2B SEPTIN4 SEPTIN5 SEPTIN8 SLC12A5 SLC17A7 SLC1A2 SLC22A17 SLC25A18 SLC25A23 SLC38A3 SLC6A1 SLC6A17 SLC8A2 SNAP25 SNCB SNPH SORT1 SPTAN1 SPTBN4
STX1B STXBP1 SULT4A1 SV2B SYN1 SYN2 SYNGR1 SYP SYT7 TEF THRA TMEM151A TMEM151B TMEM235 TMEM59L TNPO2 TOLLIP TOM1L2 TPPP TUBB4A UNC13A VAMP2 VSNL1 YWHAG ZC3H7B

Set: Optic atrophy 6
